Organism: Homo sapiens
Source: Probes & Drugs

Targets (13):
- BLM (BLM RecQ like helicase): biochemical pActivity 5.1
- CACNA1C (calcium voltage-gated channel subunit alpha1 C): activator; biochemical pActivity 7.68
- CACNA1D (calcium voltage-gated channel subunit alpha1 D): activator
- CACNA1F (calcium voltage-gated channel subunit alpha1 F): activator
- CACNA1S (calcium voltage-gated channel subunit alpha1 S): activator
- FTL (ferritin light chain): biochemical pActivity 4.5
- KMT2A (lysine methyltransferase 2A): biochemical pActivity 4.45
- LMNA (lamin A/C): biochemical pActivity 8.35
- MAPT (microtubule associated protein tau): biochemical pActivity 4.62
- MEN1 (menin 1): biochemical pActivity 4.45
- NPSR1 (neuropeptide S receptor 1): biochemical pActivity 6.2
- PMP22 (peripheral myelin protein 22): biochemical pActivity 4.07
- TRPA1 (transient receptor potential cation channel subfamily A member 1): cellular pActivity 4.49

Compound: Bay K 8644
